Organism: Xenopus laevis
Source: Alliance of Genome Resources disease annotations
Evidence codes: IEA electronic annotation

Associated genes (1):
- wdr45.S (WD repeat domain 45 S homeolog): implicated via orthology, IEA based on WDR45 (Hsa)

Disease: neurodegeneration with brain iron accumulation 5
A neurodegeneration with brain iron accumulation that has material basis in X-linked dominant inheritance of mutation in the WDR45 gene on chromosome Xp11.23.
Identifier: DOID:0110739
Synonyms: BETA-PROPELLER PROTEIN-ASSOCIATED NEURODEGENERATION; BPAN; NBIA5; SENDA; STATIC ENCEPHALOPATHY OF CHILDHOOD WITH NEURODEGENERATION IN ADULTHOOD
Parent terms: is a X-linked dominant disease; is a neurodegeneration with brain iron accumulation
